# ZHX2 (zinc fingers and homeoboxes 2)

Organism: Homo sapiens
Source: ChEA3 tissue library, all tissues
Content: genes co-expressed with the factor in samples of this tissue

Co-expressed genes (300):
HIVEP2, EHD1, TNIP1, RNF19B, RAPGEF1, BCL3, TCL1B, NFKB2, SEPTIN9, RELB, IL4R, SYVN1, CYTH1, TNFAIP2, ZC3H12A, NINJ1, TRAF1, MLLT6, ADORA2A, PFKFB3, DTX1, GAB2, LITAF, HELZ2, ICAM1,
FAM53B, MAPKAPK2, RUBCNL, CD19, KHNYN, CHST15, BCL2, SBNO2, DHX58, GRAMD1A, IL10RA, TNFRSF1B, BCL6, RP11-517P14.7, NFKB1, ST6GAL1, KDM6B, SOD2, OGFR, STK40, CCDC69, MX2, PAX5, IL1RN, ZNF710,
PIK3R5, LILRB2, ISY1-RAB43, SOCS1, ZNF592, PACS1, SLAMF7, AMPD3, N4BP1, NLRC5, PLEKHA2, NOP9, FAM107B, TRIM25, IL27, CHMP4B, ELL, CRTC2, CSK, GPR132, SUSD6, RUBCN, SOCS3, ABTB2, CTDSP1,
FCRLA, ALDH5A1, CD40, RCSD1, PTPN1, RFTN1, TICAM1, CLCF1, DENND5A, FBRS, GBP2, CARD11, TAP1, KLF13, TRANK1, SRC, TFEB, TLR9, TRIP10, ISG20, RNF144B, F5, KDM2A, MAML2, EPOP,
PARP10, STAT6, ACOD1, BTG2, GPER1, MMP19, PELI1, PIK3AP1, PITPNM2, TPCN1, NIPAL4, ZNF316, SLC9A8, TNF, ITPKB, AQP9, ETS1, TOM1, SETD1B, GADD45B, SUN2, ATP2A3, TMEM127, GRINA, TNFAIP8,
CCDC88C, MYO9B, RASSF5, MAP2K3, CYTH4, KDM7A, IRAG2, SPSB1, IL10, ADAR, AKNA, EEIG1, SIGLEC1, CREBBP, KIAA0040, MARK2, PBX2, USF2, WWP2, DENND1C, ZNF865, POU2AF1, SNTB1, GK, ARAP1,
SLC43A2, A2M, CD274, RIPK1, ARHGAP45, FCGR2B, FFAR3, CCR5, PREX1, RUNX3, NFATC1, TNIP3, IRAK2, PPTC7, PIM3, SUPT6H, ZNFX1, SH2B2, ITIH2, PRKCD, TNFAIP3, CD22, SF1, PLEKHM2, ERAP1,
GMIP, C2, TEP1, AGT, ARID5A, RBM38, PILRA, DENND4B, CMTR1, CCRL2, PNRC1, ARHGEF11, SIK3, SMAP2, BPIFB2, LCP2, IKZF1, CH507-9B2.1, CEBPB, ZMIZ2, SHFL, TAGAP, LAPTM5, JADE2, WIPF1,
ACIN1, HCK, BLK, CD37, TNFRSF14, GRK2, RALGDS, RAB35, FOSL2, ARHGEF1, UNC93B1, OASL, HMCES, GBP1, SIGLEC10, TCF3, CCR7, CSRNP1, SERPIND1, NCOA3, EP300, MSC, SRRM2, IGFBP1, BAZ2A,
ARHGEF10L, SPOCK2, WDTC1, ITPR2, EHBP1L1, AP1B1, FMNL1, CDKN1B, CARMIL2, MX1, CASP5, SLC15A3, MEF2B, TRAPPC10, LRP10, SLAMF1, ACSL1, LIMK2, IL7R, TJP2, SPHK1, ALOX5, TMED11P, SLC25A28, RASSF3,
LILRB4, RASA3, GPR84, IRF9, DTX3L, SRCAP, AHSG, VASP, ARHGEF2, NOD2, HLA-A, ZFYVE26, ELF4, TP53INP2, OAS2, EML4, ITIH3, LYN, SIRPA, PML, CIC, ZNF217, STX11, PLAUR, LILRB3,
MAPK13, CMPK2, SQOR, IER3, PTPRJ, MEF2D, ZFP36, AKAP13, MAML1, PPP6R1, WDR81, FCMR, DHRS2, SERPINA9, PARP12, SVIL, PBXIP1, NCF1C, ITGAX, PPP1R9B, CD79A, ARHGAP31, IFNGR2, C4A, ZCCHC2
